positive regulation of ossification
Macaca mulatta, Gene Ontology annotations

Any process that activates or increases the frequency, rate or extent of ossification, the formation of bone or of a bony substance or the conversion of fibrous tissue or of cartilage into bone or a bony substance.

Identifier: GO:0045778
Synonyms: positive regulation of bone biosynthesis; positive regulation of bone formation; up regulation of ossification; up-regulation of ossification; upregulation of ossification
Parent terms: is a regulation of ossification; is a positive regulation of multicellular organismal process
Regulates: positively regulates ossification
Child terms with annotated genes: positive regulation of bone mineralization (30)
Aspect: biological process
Evidence codes: IBA biological aspect of ancestor; IEA electronic annotation

Genes annotated directly (1):
- NELL1 (neural EGFL like 1): involved in, IBA

Genes annotated directly: involved in, IEA (7):
- BMPR2 (bone morphogenetic protein receptor type 2)
- CCN1 (cellular communication network factor 1)
- CCN3 (cellular communication network factor 3)
- PTPN11 (protein tyrosine phosphatase non-receptor type 11)
- SOX11 (SRY-box transcription factor 11)
- WNT5A (Wnt family member 5A)
- ZBTB16 (zinc finger and BTB domain containing 16)

Further genes annotated to more specific terms (27):
ACTN3, ACVR1, ACVR2A, ACVR2B, ALOX5, ANO6, ATP2B1, ATRAID, BMP2, BMP4, BMP6, BMP7, BMPR1A, BMPR1B, FBN2, FZD9, GPM6B, ISG15, KL, OSR1, PKDCC, PTH, PTN, SLC20A2, SLC8A1,
TMEM119, WNT4
